# carbohydrate binding

Organism: Candida albicans SC5314
Source: Gene Ontology annotations
Aspect: molecular function
Evidence codes: IEA electronic annotation

Binding to a carbohydrate, which includes monosaccharides, oligosaccharides and polysaccharides as well as substances derived from monosaccharides by reduction of the carbonyl group (alditols), by oxidation of one or more hydroxy groups to afford the corresponding aldehydes, ketones, or carboxylic acids, or by replacement of one or more hydroxy group(s) by a hydrogen atom. Cyclitols are generally not regarded as carbohydrates.

Genes annotated directly: enables, IEA (8):
AMS1, ATC1, CAALFM_C501230CA, CAALFM_CR06030CA, GAL10, GCA1, GCA2, ROT2

Further genes annotated to more specific terms (14):
CAALFM_C201230WA CAALFM_C207810WA EMP46 ENG1 GAC1 GAC2 GLK1 GLK4 HXK1 HXK2 OFD1 PGI1 PIR1 REP1

Identifier: GO:0030246
Synonyms: sugar binding
Parent terms: is a binding
Child terms with annotated genes: polysaccharide binding (4); monosaccharide binding (10)
